Organism: Bos taurus
Source: Gene Ontology annotations
Aspect: biological process
Evidence codes: IBA biological aspect of ancestor; IEA electronic annotation

Genes annotated directly (2):
- RPIA (ribose 5-phosphate isomerase A): involved in, IBA
- RBKS (ribokinase): involved in, IEA

Further genes annotated to more specific terms (1):
NUDT5

GO term: D-ribose metabolic process
The chemical reactions and pathways involving D-ribose (ribo-pentose). As beta-D-ribofuranose, D-ribose forms the glycose group of all ribonucleosides, ribonucleotides and ribonucleic acids, and also of ribose phosphates, various glycosides, some coenzymes and some forms of vitamin B12.
Identifier: GO:0006014
Synonyms: D-ribose metabolism
Parent terms: is a pentose metabolic process
Child terms with annotated genes: D-ribose catabolic process (2)
